# Wnt signalosome

Organism: Gallus gallus
Source: Gene Ontology annotations
Aspect: cellular component
Evidence codes: IBA biological aspect of ancestor; IEA electronic annotation; ISS sequence or structural similarity

A multiprotein protein complex containing membrane-localized Wnt receptors and cytosolic protein complexes, which is capable of transmitting the Wnt signal. Contains at least a Wnt protein, LRP5 or LRP6, a member of the Frizzled (Fz) family, Axin and and a Dishevelled (DVL) protein.

Genes annotated directly (2):
- ADGRA2 (adhesion G protein-coupled receptor A2): part of, IBA; IEA
- RECK (reversion inducing cysteine rich protein with kazal motifs): part of, ISS

Genes annotated directly: part of, IEA (5):
- AXIN1 (axin 1)
- CTNNB1 (catenin beta 1)
- DVL1 (dishevelled segment polarity protein 1)
- LRP6 (LDL receptor related protein 6)
- LRRK2 (leucine rich repeat kinase 2)

Identifier: GO:1990909
Synonyms: LRP5/6 signalosome; Wnt signalosome complex; Wnt-LRP5/6 signalosome
Parent terms: is a protein-containing complex
